GO term: histone H3K4 methyltransferase activity
Species: Xenopus tropicalis
Database: Gene Ontology annotations
Description: Catalysis of the reaction: S-adenosyl-L-methionine + histone H3 L-lysine (position 4) = S-adenosyl-L-homocysteine + histone H3 N6-methyl-L-lysine (position 4). This reaction is the addition of up to three methyl groups to the lysine residue at position 4 of the histone H3 protein.
Identifier: GO:0042800
Synonyms: histone H3 lysine 4-specific methyltransferase activity; histone H3K4 methylase activity; histone lysine N-methyltransferase activity (H3-K4 specific); histone methylase activity (H3-K4 specific); histone methyltransferase activity (H3-K4 specific); histone-H3K4 methyltransferase activity
Parent terms: is a protein-lysine N-methyltransferase activity; is a histone H3 methyltransferase activity
Child terms with annotated genes: histone H3K4 monomethyltransferase activity (6); histone H3K4 dimethyltransferase activity (1); histone H3K4 trimethyltransferase activity (5)
Aspect: molecular function
Evidence codes: IBA biological aspect of ancestor; IEA electronic annotation

Genes annotated directly (3):
- setd3 (SET domain containing 3, actin N3(tau)-histidine methyltransferase): enables, IBA
- setd4 (SET domain containing 4): enables, IBA
- ash1l (ash1 (absent, small, or homeotic)-like): enables, IBA

Genes annotated directly: enables, IEA (4):
- kmt2c (lysine methyltransferase 2C)
- kmt2d (lysine methyltransferase 2D)
- nsd3 (nuclear receptor binding SET domain protein 3)
- setd1b (SET domain containing 1B)

Genes annotated directly: enables, IEA; IBA (4):
- smyd1 (SET and MYND domain containing 1)
- kmt2b (lysine methyltransferase 2B)
- kmt2a (lysine methyltransferase 2A)
- setd1a (SET domain containing 1A)

Further genes annotated to more specific terms (3):
setd7, smyd2, smyd3
